Organism: Xenopus laevis
Source: Gene Ontology annotations
Aspect: biological process
Evidence codes: IEA electronic annotation

Genes annotated directly (1):
- slc5a5.L (solute carrier family 5 member 5 L homeolog): acts upstream of or within, IEA

GO term: thyroid hormone generation
The formation of either of the compounds secreted by the thyroid gland, mainly thyroxine and triiodothyronine. This is achieved by the iodination and joining of tyrosine molecules to form the precursor thyroglobin, proteolysis of this precursor gives rise to the thyroid hormones.
Identifier: GO:0006590
Parent terms: is a thyroid hormone metabolic process
